Organism: Mus musculus
Source: Gene Ontology annotations
Aspect: biological process
Evidence codes: IDA direct assay; IEA electronic annotation; IMP mutant phenotype; ISO sequence orthology

Genes annotated directly (5):
- Fzd9 (frizzled class receptor 9): involved in, ISO
- Myo5a (myosin VA): involved in, IDA (occurs in glutamatergic synapse; occurs in cerebellum) PMID:21151132; IMP (occurs in glutamatergic synapse; occurs in cerebellum) PMID:21151132
- Synpo (synaptopodin): involved in, IDA (occurs in glutamatergic synapse; occurs in hippocampal formation) PMID:25164660; IMP (occurs in glutamatergic synapse; occurs in hippocampal formation) PMID:25164660
- Wnt5a (WNT family member 5A): involved in, IEA; ISO
- Grid2ip (glutamate receptor, ionotropic, delta 2 (Grid2) interacting protein 1): involved in, IDA (occurs in glutamatergic synapse; occurs in cerebellum) PMID:18509461; IDA (occurs in cerebellar granule cell to Purkinje cell synapse) PMID:18509461; IMP (occurs in glutamatergic synapse; occurs in cerebellum) PMID:18509461; IMP (occurs in cerebellar granule cell to Purkinje cell synapse) PMID:18509461

Genes annotated directly: involved in, IEA (5):
- Atp2b2 (ATPase, Ca++ transporting, plasma membrane 2)
- Calb1 (calbindin 1)
- Itpr1 (inositol 1,4,5-trisphosphate receptor 1)
- Slc8a2 (solute carrier family 8 (sodium/calcium exchanger), member 2)
- Slc8a3 (solute carrier family 8 (sodium/calcium exchanger), member 3)

GO term: regulation of postsynaptic cytosolic calcium ion concentration
Any process that regulates the concentration of calcium in the postsynaptic cytosol.
Identifier: GO:0099566
Synonyms: regulation of postsynaptic cytosolic calcium levels
Parent terms: is a regulation of cytosolic calcium ion concentration
